H3K27me3 endothelial cell of umbilical vein hg19 (part 1 of 2)
Homo sapiens, Enrichr library ENCODE Histone Modifications 2015

Set type: genes marked by a histone modification in a cell type, from ChIP-seq
Resource: http://genome.ucsc.edu/ENCODE/downloads.html

Genes (3392):
SIX6, PPP1R15B, ASCL1, LOC143188, LOC154860, SLC16A8, CRMP1, RELN, NKX2-3, COL21A1, EPHA7, OTX1, MOV10L1, RCC2, NKAPL, FAM117A, CIMAP1B, SMOC2, ISL2, PRDM16, SPOCK3, NKD1, SOX9, LOC91149, A2ML1,
CRLF1, NHLH2, RTKN, DBP, VWA5B2, LMF1, LIF, CYP2E1, WNT3, NKX1-2, PLAAT1, SNTG2, S1PR5, SPATA6L, LOC100507218, CCBE1, AVPR1A, CA8, SH2B2, FOXB1, MIR124-2, SP9, SULT2A1, TMEM45B, GPR158,
OR5K3, STMN1, LOC729911, UNC5A, GMNC, TMEM253, KREMEN1, ADM2, TWIST1, RNF157, KCNK13, KCNK9, CHST5, KDF1, KRT7, LINGO1, MIR4281, FAM110B, B3GNT3, NTRK3, TBX20, MIR34B, MSI1, PYDC1, IQSEC2,
LOC157381, HHIPL2, MSC, PCDHB6, HEPACAM, VSTM2L, CD74, COX4I2, SOX14, PCDHAC1, THNSL2, LOC100505483, GABRA5, GXYLT2, ACTR3C, MIR3646, MIR548O2, FOLR2, HSPH1, ADAMTS14, ST8SIA3, FLT3, TRPC3, TMPRSS2, GJD2,
BSPRY, WNT3A, TRIM17, PHOX2B, EMX1, TACR1, MTUS1, LOC100507489, CFAP95, MATK, DMRT3, LTK, SRSF12, ID4, PBX4, RAB3A, ARID3C, LRRTM3, ITIH5, MTCL3, CHD5, OSR2, ASPHD2, LMOD1, ANKRD39,
DOCK3, ATP12A, MROH6, MAP7D2, BMP8A, LOC283553, WNT1, RAB6B, ACTL6B, SLC9A5, CSDC2, TBC1D3, GPC4, TFAP2C, TDRP, GP5, ARGFX, ST8SIA5, CIDEA, FAM215A, CREG2, GRIN2C, FREM3, MAL, CYP4Z1,
MIR1179, GRM8, IRX4, LOC644554, MEST, CLEC4E, CFAP299, UNCX, HLX, C7, HEPACAM2, FAM184B, AMN, MPO, ART5, LKAAEAR1, PCDHB13, GALR2, LOC100506409, DYDC2, ZNF233, NXPH4, GAREM2, SLC25A48, PLPPR4,
CNIH2, GREM2, LOC388630, CCDC197, TP73, MNX1-AS1, KCNH5, HMX3, HTR2C, NCAN, MIR3917, SLC26A5, SORCS2, CMKLR2, CIART, PAQR9, GRHL3, DOC2B, GABRD, FCGR3A, CNKSR2, ERICH3, SLC26A9, LOC100507003, SLC17A6,
ZBTB7C, TSPAN2, PTPRS, MYOZ3, CFAP65, KLHL14, LOC440131, PAG1, RYR1, MMP28, GAD1, RTL9, DOC2A, SNAI3, RHBDL1, CALCB, TPBG, LOC440925, LOC100507173, NKX6-1, LOC100506779, ATOH7, AZIN2, SULF1, FGF12,
FHAD1, TUBB4A, ADGRG2, HDAC5, P2RX2, ERICH5, LOC285484, AATF, RAMP1, TLX2, CYTIP, SLC3A2, GALR3, KLHL34, CST6, GATA5, H2AC2P, SEMA5A, PCSK1N, TLX1, DYDC1, PPL, PPFIBP2, MAPK15, GPAT3,
SHD, LOC100499183, LINC00254, APCDD1L, LOC643669, ADGRD2, LOC389332, GDF2, CD248, GUCY2D, PDE9A, SLC13A5, CAMP, MROH7-TTC4, HEY2, VAX1, CYP24A1, A1BG-AS1, SYCE3, KCNN3, TBX1, DRC11, KCNC2, ESRP1, DNM1P35,
MCHR1, QRFPR, GALNT12, CD1D, RSPH1, PHF24, BRINP2, HTR1E, GPM6B, SSTR2, LY6H, GLOD5, FGF5, LOC255480, GNMT, ST14, MB21D2, SYT15, SKAP1, RGL3, MBOAT4, DLK2, ABHD12B, BICDL1, RDH13,
HELT, ACTA1, CPA5, CDC27, SCIN, SLC35D3, VGLL4, C19orf73, PLEKHA2, THBS1, PCSK9, CACNA1E, COL15A1, SYCP2, TRIM72, FNDC7, KCNQ4, KCND3, CCDC3, FSTL4, GSX1, ABHD1, C22orf31, PPP1R1A, NME9,
TRPM3, EGFLAM, NOS2, ATXN8OS, CNTN4, MT1A, TTLL6, LRRC61, CELSR1, SPATA42, GALNT13, NPY5R, LOC494558, OR52B2, IL7, HSD11B1L, SOWAHB, PNPLA5, GJD4, HTRA4, COL9A2, LOC100192378, POPDC3, AZGP1P1, C14orf132,
H2BW2, TNS3, CD24, IQCF4P, MAST1, PCDHGB1, SHROOM3, POU6F2, VSTM4, PITPNM3, PSTPIP2, CA3, FNDC1, MLNR, ARHGEF10L, ADORA1, DSG2, COL2A1, CRMA, TNFRSF17, DNAH10, HYKK, SAMD12, LOC285972, LOC286002,
IL23R, SLC5A5, GGTA1P, CALCA, SLC11A1, PRPS2, PLLP, PLPPR1, HS3ST3B1, MEIOB, MCEMP1, CTNND1, AMPH, PPARA, TBX21, MIR3148, GJA4, NEUROG1, CALY, ADRA2A, MAP9, MARCKSL1, CELSR3, IRGM, KCNH1,
A4GALT, ENPP3, LGI1, IMPA2, PRLR, PRAC2, DRC2, ASCL2, FBLN1, ANKRD20A8P, GPR162, HES3, FAM162B, SPINK2, RAB3C, ATOH1, LYZL4, NCAM2, FAM163A, PROKR1, C12orf42, DSP, PSD2, LRRC23, LAD1,
MGC12916, FRRS1L, METTL24, RAPGEF4, FGL2, SLC4A5, DUSP9, ERICH6B, MT1JP, LY6G6C, BARHL2, OVOL2, FER1L6, NIPAL4, CUEDC2, TMEM215, APOL4, VSTM2B, RPS16, GJB6, DKK2, TNNI3, TTYH2, SYT4, ZNF135,
ZIK1, KCNA6, TMEM38B, PPP2R2C, LHX2, MAST3, CELF2, SIAH3, KCNJ11, ARMH4, KCNA4, LRFN2, MYO5C, KIRREL3-AS3, MINAR1, CCDC185, LEF1, FUCA1, CHAD, RAD51AP2, MEOX1, ERO1B, SLC22A10, GAPDHS, SCUBE1,
XKR9, ALOX12B, LILRB5, CARNS1, SYCP2L, POPDC1-AS1, TMEM163, GRAMD2B, PTGFR, ARHGAP8, PTER, TAS2R7, PLEKHB1, NUP210P1, APLNR, ITGA9, NUP62CL, ATP8B4, CCDC166, BCRP2, COBL, HAR1A, EPHX3, MRGPRX1, APOC1P1,
CDO1, MIR9-2, DOCK8, HTRA3, KRTAP5-2, ARHGEF4, SYBU, PTPRU, CECR7, RASGEF1B, APBA1, INHBE, ENPP1, CERS3, MFAP5, LMTK3, HYDIN, SOSTDC1, STAC, FAM78B, WNT5B, WASH2P, CD4, RCAN3AS, MIR3663,
LOC643037, NPHS2, GNAL, GCM2, MIR4783, ALX3, MLF1, C1QL3, MCHR2, MIR9-2HG, RXFP3, TDRD5, ACOXL, FZD10, PCSK1, KCNAB1, RASGRF2, DSC3, TRIL, RNF180, LMO3, SULT4A1, SLC35F4, CALML5, CNTFR,
HPCA, GLT8D2, BICC1, A4GNT, OTP, BRSK1, LOC400550, ALDH1A2, RASGRP4, KRT81, SLC9C2, CD83, BARHL1, MIR4520-1, ST8SIA2, CA11, SEPTIN3, CD72, GAB3, ZIC3, NPAS4, LOC386597, OR7G3, ELN, TM4SF5,
UBE2L3, LINC01565, CA5B, IL27RA, ALK, KCNQ1DN, PLD5, OXGR1, P2RX3, LZTS3, LOC375196, TMEM221, TAC3, ISL1, RCAN3, OGDHL, TENM4, RTKN2, CTNND2, SFRP5, DTX4, ATP6V1C2, MYLK4, LOC100128054, TMEM233,
CACNA2D3, CPXM2, ZNF711, CRH, GRIN2A, MIR548F5, LDLRAD4, EEF1DP3, SYNE1, BOLL, OLIG2, TNS4, CDH16, BEND4, RNASE12, PSD, ABLIM2, LOC100144602, TACR2, LOC157627, MIR548W, SLC1A3, LGR4, LOC729966, XYLT1,
TMEM170B, MYH14, KAAG1, PTCHD4, FOXA3, GLB1L3, ZNF324B, HOATZ, PP14571, ADRB1, ADAMTS16, INHA, LOC730755, FBXO41, GRP, YBX3P1, MATN2, THBS4, CCKBR, SLC30A10, OR2AE1, CFTR, LOC100128239, GRIK1, FLT3LG,
POU3F2, CPNE5, DUSP15, TMEM114, OTOR, COL9A3, PON1, SEMA3B, NRG3, LOC100507064, LOC100289187, CYP1B1, TMC5, KCNMB2, ABO, COLCA1, NLRP6, KISS1R, LINC00261, POU4F3, HAPLN1, LOC100271832, HCN4, DDX25, ANK2,
TTC34, MIR4488, MT1DP, GABRB2, KRT19, C17orf107, KCNE2, NPAS1, EGR4, ESPN, ZFP2, FOXA2, RAB6C, NMNAT2, PLIN5, RHPN2, IGLON5, ADAM11, MMP15, TMEM63C, ZNF763, SGPP2, HTR3B, RRAGD, CDKN1C,
CEP170B, TTPA, HIC1, POU4F2, IL17C, GLDN, KCNH7, FLJ32063, CD8A, KIRREL3, WNT11, LOC149773, FRMD7, OR2B2, TNP2, POU3F3, MANBA, SYNDIG1, FXYD6-FXYD2, SLC6A15, CDC14B, IL3RA, CPVL, DHDH, FLJ16779,
SV2C, EFNA3, LOC285084, C6orf141, FOXD1, FGF18, ARTN, LOC100652846, TNFRSF13C, KLHL33, LHX6, CRYGD, SLC22A31, NPR3, MIR4285, SLC22A15, TRIM67, SPACA1, OR4D1, ZNF177, TAC1, WIPF3, PDGFRA, PARD3, NR0B1,
OR8G5, MIR23C, ATRNL1, LDLRAD1, XKR7, LOC100507351, CLDN25, SAA4, PRLH, MTLN, SLC35F1, RIPOR2, TMEM255A, ANKRD19P, MIR4795, RASL11B, OR6C70, PPFIA2, PLCXD3, ADAMTS15, MT1G, KCND1, DPYS, C1QTNF12, RNASE2,
NEUROD1, MDGA2, GPR160, ZDHHC23, RRAD, TEKT3, LPAR3, LINGO3, UCP1, GNAS, TACSTD2, NTRK2, GOLGA7B, KRTAP17-1, VSNL1, ZC3H13, SNORD27, ENDOU, DAAM2, GRIN1, OBI1, TRABD2A, PLA2G1B, KIF12, IFNA6,
SDK1, TBX15, KCNN2, SCNN1B, SMPDL3A, SORCS3, DACT1, HAND2-AS1, LIMA1, GDAP1L1, HCK, KLK4, TEKT1, SLC41A3, LEP, IHH, CHST13, DUOXA2, TMC6, VGLL3, CFAP276, LOC100128811, CCNI2, LRRC15, SPARC,
PCDHGC5, DISP3, USP49, NSG1, CR2, IL20RA, PTHLH, TSPAN7, SLC60A1, GDPD5, SCGB1C1, NXPH2, COMP, MIR3150A, SHISA6, MIR3131, C10orf67, RIPK3, MROH7, GAD2, LOC441177, PAX1, SLC1A2, PLA2G2A, SLC25A18,
TRIM55, EMID1, B4GALNT3, MCOLN3, CIROZ, LACTB2, FAAH2, ZNF229, MPPED2, EPN3, SYT10, NFIC, EFNB3, ADAM33, SPINT1, C8orf34, SHC3, RNF112, GRIA4, SCN8A, KLHL40, DRD1, EIF4E1B, DLGAP1, ENTPD2,
SMPDL3B, KCNK10, PTH2R, NUDT10, MIR92A2, SUN3, ELAPOR1, SPEG, HDC, CYP2A6, MAGEL2, BEND5, ADAMTSL3, ZNF324, C3orf80, LINC00327, LRFN5, EAF2, CHRM2, TOX3, AFF2, PRLHR, GJA3, SYT13, NICOL1,
LOC643923, B3GNT4, CHRDL2, PRSS36, GRIN3B, SYT3, CDX2, SSC4D, LHFPL4, SOCS2, DUSP26, GPHB5, PDSS2, LRRC4B, LOC644145, COX6A2, GFRA3, TCL1A, USP43, PRKCG, KCNQ5, CYP4F11, KREMEN2, AQP5, PTPRO,
SLC16A6, C1S, FBN3, GFI1, FAM167A, ZNF295-AS1, CNFN, OR6C65, LOC100507537, SNHG1, RSPO1, LGR6, SERINC2, SORL1, KL, PRSS33, SRSF3, OR5B21, LOC151475, GRIN2D, THPO, ZNF578, SV2A, PNMA8A, COL11A1,
RIMS4, MT3, SLC32A1, PATL2, DEUP1, C8orf33, SLC26A4, PRIMA1, CNTN2, LRP2, MARCHF11, IFITM10, ZNF718, COL14A1, NTF3, SLC9A3, DIRC3, LOC100499227, FUT2, SLC67A1-AS, COL5A3, BEX1, PAX8, ALOX15P1, CA9,
CD44, RNF125, LRRC10B, FADS6, PARD6G, CFAP91, GRIK2, PACSIN1, SH3GL3, ARK2C, CAMKV, TMT1B, EN1, PTGER2, TESK2, MIR149, IGDCC4, LSR, CHRNA3, HRK, TFAP2A, BRINP1, FOXJ1, LIPC, FAM241B,
PGR, ZACN, CX3CL1, MYBPHL, KCNJ4, CCDC186, ADAMTS20, PPP1R1B, IGF2-AS, N4BP3, PTPRR, BMPR1B, KIF5C, CSPG4, HOMER1, CDH12, KRTAP10-3, ECRG4, CNGA3, HAP1, GPR88, RASEF, ERAS, KCNH3, ELOVL2,
ADRA2C, CCDC148, SNCB, ELAVL2, PCDH18, TMSB15A, CPLX3, KCNK5, RTP1, MOCOS, RFPL2, SLCO5A1, CADM4, ZNF667, LOC100506688, FAM181B, FIGNL2, IGFBPL1, HJV, RNF175, PTCHD1, SNORD25, ARHGEF40, EML6, TTTY12,
FRZB, NKX2-8, SPON1, ZNF793, KLHL35, PADI2, ETV7, IL12RB2, CACNG4, ASTN2, LOC100505746, SCGB3A2, PDGFRB, MAP3K9, HAPLN4, AKAP3, PTPRD, GNG4, SHCBP1L, C12orf56, PCDHGB3, ESRRG, PRB3, MYBPC2, ECEL1,
SLC26A10P, PPP1R14C, BCL2, ZNF471, GFRA2, SOX1, NPTXR, CADPS, RIPPLY2, CLTRN, CACNB2, C1QL2, TBC1D3F, BTG4, KCNC1, CRYGN, BCL2L14, DYNC2H1, SH2D4A, RXRG, ITGA8, RNF126P1, MAP6, CHST8, KCNK12,
TMEM151B, GPR63, GLIS1, ENPP2, NEFL, MADCAM1, CASR, ASPRV1, NINJ2, HOXD3, SLC46A2, DNAAF6, ARMC3, ESX1, FMNL1, GNAO1-AS1, KIR3DX1, USH1C, CPXM1, KIF19, FFAR4, CLSTN2, NMUR1, GFRA4, PATE3,
TSHZ3, KYAT1, HBA1, PVALEF, PAQR5, B3GAT2, CD200R1, SCGB1A1, ELOVL4, HRH2, KCNG1, DLX3, ACSS3, ODF1, ATP10A, ROBO2, PHYHIP, CARMIL3, PKP2, PRAC1, RAB19, LOC646278, NUDT5, CDX4, LHCGR,
PHYHIPL, ADAMTS10, TMEM105, UCMA, LRP1, RIMS2, MPPED1, NCCRP1, TPPP3, HMGA1P7, NPR1, ARVCF, LINC00028, LOC648809, SIDT1, CDH15, MIR320B1, MIR4792, DLL3, GPC3, CHST1, LOC646498, ESM1, TMEM176A, BHMT,
DIO3, COLQ, CCDC66, PRDM6, NEBL, OTOA, LOC283731, LAMP5, LIN28B, LOC100128338, FOXL2NB, CFC1, VGLL2, TTC9, MNX1, ULBP1, ATP5F1EP2, GALNT17, DKK4, TPTEP1, FOXP2, WNK2, ESYT3, RESP18, IGSF21,
MYOZ1, GPR25, SFMBT2, LOC145845, FBLL1, SACK1H, SLC24A4, MTMR7, ZNF334, CSRNP3, LOC255167, SPTSSB, GFI1B, LOC100132215, CXADR, ZNF232, FOXQ1, CNMD, C6orf132, FBXO15, CHRNA9, ELAVL3, TMEM150B, DUOXA1, EPHX2,
SFRP1, TTLL9, CACNG3, STAR, FBXL15, FERD3L, F5, MCIDAS, AAGAB, TERB2, SHISAL2A, IGSF9B, CATSPERZ, DNASE1L3, ZNF853, NETO1, LOC100507651, C2CD4D, TEX35, SRD5A2, SSTR1, MEGF10, SHISA7, DPYSL5, HBA2,
ENDOV, MIR124-3, KCP, TSPOAP1, PTPRT, GPR139, ACP7, RNF207, TGFA, NPFFR2, ARSI, SCRT2, HTR1A, RASSF10, NELL1, IGFBP3, LIN28A, PRRX2, MARK1, SOX11, HOOK1, RETREG1, MRGPRF, SNAP91, NFAM1,
RASGEF1A, TF, ST8SIA1, LOC286359, CYP17A1, LRTM2, IGF2, SNX16, CRNKL1, HPGD, FMO2, LRRN1, LOC100286979, TMEM178A, ACADL, MED12L, C1orf94, RYR2, HPSE, LOC100131176, KLRG2, PDZRN4, SLIT1, TCF21, LOC285375,
TAS2R60, PELI3, SEC31A, STMN3, CSRP2, C2orf72, GALNT14, MIR618, LLGL2, UBXN10, RUFY4, DGKI, HS6ST2, PLPPR3, ZC4H2, MARVELD2, EEF1A2, DNAH11, ADGRV1, MIR4314, PLA2G7, TMCO5B, SLC9A2, MIR3150B, PGC,
VANGL2, BDKRB1, CFAP74, LCNL1, PRRG4, UBAC1, ANKRD20A5P, KCNA1, CRIP1, LRAT, TRIM2, ENTPD3, PLPPR5, DRD2, LOC254099, LHX5, CREB3L1, KLHL23, TLX1NB, LRRC14B, ADAMTS5, NOS1, ZNF239, OR52M1, GJB3,
WNT10B, TAS2R42, PRM3, LRRC71, OLIG3, LOC149950, KLF1, FAM81A, LOC100507043, F8, TBR1, DRAXIN, CACNA1C, FAT1, SH2D3A, TRIM71, LPL, HRC, MIR663B, LINC00466, RBP7, C4BPA, AS3MT, LYSMD2, PNMA2,
NKX2-6, LRRC25, TTTY10, MST1L, FRMD4A, UNC13A, LINC01553, SLC9A4, SFMBT1, SYK, GLIPR2, HRG, HOXD12, PDE1C, CDCP1, ADGRG7, MIR184, SLC14A1, CCNP, SIM2, ALG1L2, GBP4, LHX9, SP5, HCN1,
GAL3ST4, DRC5, CADM3, RBP4, PENK, FGFR4, ASAP3, LAYN, GHSR, AP1S1, PRB4, MAK, SLC6A2, ISM1, EYA2, FAM47E-STBD1, MGAT3, HOXA13, KCNA7, FGF4, WFDC2, NEUROG3, TCERG1L, MYRF, CFD,
C1orf87, C1QL1, NKX3-1, TMEM74B, MYOD1, CCDC140, SLC6A20, ARHGEF6, VWA2, TRPC6, SACK1F, ANKRD30BL, ASXL3, RAMP3, BCAN, RAP1GAP, SLC10A6, CCR7, TMEM169, HTR1F, NRIP2, IRAG2, LOC285548, TET1, BMP7,
MAPKAPK3, GAS2, NKX2-1, MYCN, FBXO40, HCRTR2, AQP10, RGS7BP, NEUROG2, SOST, ZBTB32, SLC37A1, TMEM125, ALDH5A1, NCMAP, TUBB2B, AHSG, SEPTIN9, KCNK17, PNMT, MC5R, AIRE, C2CD4C, STX1B, ADAMTS8,
LRRC3B, GALNT3, CERKL, C2orf66, P2RX5-TAX1BP3, MIR34C, DACH2, NKAIN3, SHOX, OR52I2, CABP1, SCGB3A1, HSD17B6, SERPINE2, CCL1, VWA5B1, GALNT8, PEAK3, ADGRB3, LOC283392, SATB2, COL4A4, CTSF, MLANA, EDARADD,
NHS, SEMA3E, MLXIPL, AMER3, ATP2C1, GNAS-AS1, DSC2, CHGA, FAM153CP, ADGRL1, TMEM151A, PRR15, FBXL21P, MIR4311, HES2, LHFPL3, SSTR5, UNC80, TINCR, TFAP2E, BEGAIN, LGALS17A, CASZ1, FSIP2, TOM1L1,
GYG2, LOC100130155, RAB3IL1, KIF17, PEX5L, ALOX15, AQP9, CRIP3, AJM1, SNX10, ARHGDIG, UPB1, RASGEF1C, SFTA3, SLC18A1, AKR7L, FASLG, RTN2, GABRG3, IFNA2, TLR2, TOX2, LMX1B, ATP13A4, ZDHHC19,
OR2K2, SLC16A14, FHDC1, VWDE, FBLN2, SLC6A9, SULT1C5P, BANF2, PCDHB15, SPATA31D5P, ESRP2, TRHDE, GDF10, TLCD4-RWDD3, ZNRF3, WT1, RET, CLDN6, LOC100294362, CHRNA7, PRKCZ, PKP1, FOXH1, SSTR4, EMX2,
SACK1B, SLFN13, ITGA4, PCDHB1, ADAM30, LOC100288814, MGC14436, GAP43, ECHDC2, CYTH3, BHLHE23, RPL3L, PMP22, HPSE2, MMP9, SMO, CPNE9, IRF8, PDE1B, SLC22A17, ZNF804B, VN1R10P, SLC19A3, NME5, SSUH2,
TRPM6, CARMN, NXPE4, LOC100131366, GNG13, RBM47, SLC6A4, PTPN5, NPW, FRAS1, CGREF1, LGI2, TBX4, SLC52A1, NYX, SPZ1, LOC100128593, FHL5, CLDN23, CCNA1, GCGR, EPHA10, OCLN, SLCO2B1, RASSF5,
INPP4B, TACR3, SETBP1, VDR, USH1G, ATP2B2, CFAP73, LRRC26, FAM138D, EMILIN2, TMEM190, SNORD28, HR, HNRNPC, TPM3, LONRF1, ANK3, NKX2-4, IGF1, ST6GALNAC1, SERTM1, DPY19L2, DUOX2, DLX1, TRPC4,
WDR86, CELF4, GREB1L, LPAR2, SCML2, MIR203A, STMN2, EDNRA, LOC151174, MAD2L2, RMST, LOC100132111, NTF4, DPEP3, RFX6, TMOD2, KLHDC7B, COL1A1, ROPN1B, CHRNA4, DEGS2, HLF, RNF32, GLT1D1, BIK,
SYT2, LMTK1, DNAJC22, PNMA8B, CYP2S1, FLJ41941, LOC283070, CHMP4C, ACSBG1, OR10A6, SLC6A3, REM2, MIR572, TMEM179, EPDR1, NECAB2, ITGA7, VAV3, IRS1, LOC100506421, EGR2, FAM169A, EPHA5, LOC402160, CD8B
